GR 135531
Homo sapiens, Probes & Drugs

Targets (4):
- MTNR1A (melatonin receptor 1A): biochemical pActivity 6.0; cellular pActivity 7.0
- CYP1A2 (cytochrome P450 family 1 subfamily A member 2): biochemical pActivity 6.5
- MTNR1B (melatonin receptor 1B): biochemical pActivity 5.4; cellular pActivity 5.4
- NQO2 (N-ribosyldihydronicotinamide:quinone dehydrogenase 2): biochemical pActivity 7.9; cellular pActivity 7.24
